# hair follicle neoplasm

Organism: Caenorhabditis elegans
Source: Alliance of Genome Resources disease annotations
Evidence codes: IEA electronic annotation

An uncontrolled autonomous cell-proliferation originating in a hair follicle. (HPO)

Associated genes (1):
- let-60 (Ras protein let-60): implicated via orthology, IEA based on HRAS (Hsa)

Further genes annotated to more specific terms (1):
hmp-2

Identifier: DOID:5375
Synonyms: hair matrix neoplasm; hair matrix tumour
Parent terms: is a skin benign neoplasm
Child terms with annotated genes: pilomatrixoma (1)
